GOMF_OXIDOREDUCTASE_ACTIVITY_ACTING_ON_A_SULFUR_GROUP_OF_DONORS_DISULFIDE_AS_ACCEPTOR
Homo sapiens, MSigDB 2026.2.Hs, GO molecular function

oxidoreductase activity, acting on a sulfur group of donors, disulfide as acceptor

Exact source: GO:0016671

Members (9):
MSRA, TXN2, MSRB1, IFI30, CLIC3, DNAJC10, TXNDC12, MSRB2, MSRB3
